microtubule bundle formation
Candidozyma auris, Gene Ontology annotations

A process that results in a parallel arrangement of microtubules.

Identifier: GO:0001578
Synonyms: microtubule bundling
Parent terms: is a microtubule cytoskeleton organization
Aspect: biological process
Evidence codes: IEA electronic annotation

Genes annotated directly (1):
- B9J08_003034: acts upstream of or within, IEA
